# Short Stature with Nonspecific Skeletal Abnormalities 1

Organism: Rattus norvegicus
Source: Rat Genome Database disease ontology annotations
Evidence codes: ISO sequence orthology

Genes annotated directly (2):
- Slc16a13 (solute carrier family 16, member 13): ISO from ClinVar PMID:25741868
- Npr2 (natriuretic peptide receptor 2): ISO from OMIM; ISO from ClinVar PMID:15146390

Identifier: DOID:9001915
Synonyms: SNSK1
Parent terms: is a Short stature with nonspecific skeletal abnormalities
